Organism: Homo sapiens
Source: Rat Genome Database disease ontology annotations
Evidence codes: IAGP association of genotype and phenotype

Genes annotated directly (14):
- ANKRD11 (ankyrin repeat domain 11): IAGP from ClinVar PMID:25741868
- PIEZO2 (piezo type mechanosensitive ion channel component 2): IAGP from ClinVar PMID:24726473
- VARS2 (valyl-tRNA synthetase 2, mitochondrial): IAGP from ClinVar PMID:25741868
- SMPD1 (sphingomyelin phosphodiesterase 1): IAGP from ClinVar PMID:12369017
- DYNC1H1 (dynein cytoplasmic 1 heavy chain 1): IAGP from ClinVar PMID:25741868
- KDM5B (lysine demethylase 5B): IAGP from ClinVar
- PHIP (PHIP subunit of CUL4-Ring ligase complex): IAGP from ClinVar PMID:25741868
- STXBP1 (syntaxin binding protein 1): IAGP from ClinVar PMID:25741868
- IGF1R (insulin like growth factor 1 receptor): IAGP from ClinVar PMID:25741868
- CHD4 (chromodomain helicase DNA binding protein 4): IAGP from ClinVar PMID:25741868
- KCNQ5 (potassium voltage-gated channel subfamily Q member 5): IAGP from ClinVar PMID:25741868
- GNPTAB (N-acetylglucosamine-1-phosphate transferase subunits alpha and beta): IAGP from ClinVar PMID:25741868
- KCNH1 (potassium voltage-gated channel subfamily H member 1): IAGP from ClinVar PMID:25741868
- SYP (synaptophysin): IAGP from ClinVar PMID:25741868

Disease: mongolian spot
A bluish-gray to gray-brown benign, melanocytic nevus found usually in the LUMBOSACRAL REGION of dark-skinned people, especially those of East Asian ancestry. It is usually congenital or appears shortly after birth, and disappears in childhood.
Identifier: DOID:4702
Synonyms: Mongolian Blue Spot; Mongolian macula
Parent terms: is a skin disease; is a Pigmented Nevus
